Organism: Homo sapiens
Source: ChEA3 tissue library, cervix
Content: genes co-expressed with the factor in samples of this tissue

Co-expressed genes (300):
CDH3, ZBED2, CDC50B, STEAP1B, KDF1, GALNT3, C1orf116, SERPINB7, RAB38, ADGRF4, LAMC2, PTBP3, PPP1R14C, APCDD1L, RSPO4, RP11-402P6.12, COL17A1, KCNQ5, DCBLD2, COL22A1, ARB2BP, CGB8, RPS26P4, EFNB2, ALCAM,
ELAVL2, F3, FLRT3, STEAP1, TGFA, INPP4B, BMAL2, BEX1, EVA1A, RPL7AP28, TRNP1, ALDH1A3, OVOL2, ITGA6, MYO1B, MYH16, S100A14, LAMA3, QRFPR, ASIC2, RPSAP52, ARL4C, GABRA5, TP63, FAM3C2P,
PPP4R4, TBX18, GPAT2, AFAP1L2, MATN3, RGS20, OR2W3, ZNF732, CTCFL, CDHR1, FGFBP1, GINS1, FGF5, C14orf39, ITGB6, AC087762.1, MAJIN, CAV2, GOLT1A, SLFN13, CTSV, SERPINB5, SH2D5, CST6, ANKRD20A10P,
GPR87, EDARADD, EMB, ZNF878, MBOAT2, PTHLH, PCNPP3, CYP24A1, HSPE1P3, ARHGAP29, CAV1, HCG4, EPCAM, IRF6, RP11-478C6.6, ACTBL2, XDH, S100A2, CAMK2N1, PHYHIPL, RIPPLY2, HMGA2, CPNE4, NRCAM, CGB7,
YWHAZ, CDS1, BEX2, BNIP3P17, ANXA8, P2RY2, MRGPRX3, LHX1, AD000091.3, FBXL21P, HMGA1P1, LRRC8C, PNLIPRP3, TFPI2, INSYN2B, WIF1, ITCH, VSTM2L, STK24P1, NET1, ESX1, GCNT1, PPIAP9, TSPAN1, GPR180,
MRPL30P1, HTR7, PRNP, C18orf54, MOB3B, GYG1P1, RBM46, RP11-83M16.3, SLITRK6, NKX1-2, NETO1, NHLRC1, BCRP4, CYP2J2, VEGFC, NPBWR1, KLF7, B3GNT5, GALNT14, RMI1, SORCS3, PTPRZ1, SLC2A9, PLPPR5, GJB2,
KRT19P1, HMGN2P31, BNIP3P4, ARSI, CRYBG1, NKX2-4, BLCAP, TJP2, TMEM125, FAM3C, BMS1P15, GSTP1, ANXA2, ACTG1P11, ACTG1P2, KRTAP2-3, GS1-44D20.1, SOX15, GCK, FDX1P1, GYG1P3, CYGB, CNTNAP3P2, LHX6, PTPN1,
CTC-454I21.3, IGFBPL1, ARF6, PAK2, ZNF518B, MTSS1, CDC42, SOX9, EHF, CTSC, RP11-420K14.3, ARHGEF35, IGF2BP2, CD2AP, SPCS3, RP11-1070B7.2, BMS1P13, UAP1, FLRT2, CDK15, EPHB2, PSPC1P2, SERPINB2, AC079776.4, ESRP1,
CLDN7, GPR19, NAA20, LL0XNC01-221F2.2, HNRNPA1P8, PRR18, OCIAD2, IGKV1OR-2, THBS1, EMP1, LNX2, PSMC1P9, PFN2, CXorf49, CXorf49B, SDR42E1, TSPAN16, PCDHAC1, FHOD3, HNRNPA1P26, AJAP1, VAPB, RAB22A, TUBAL3, ZNF560,
FOXD1, WNT7A, TMEM171, LPAR3, AL590763.16, C7orf57, EEF1A1P1, NTF4, EEF1A1P27, BIK, HTR1B, OSTF1P1, AC005336.4, NAA50, CYCSP39, FERMT1, SUPT16HP1, PDLIM1, BTBD7, MAP3K9, MICAL2, RP11-85G20.2, TNFRSF6B, EXOC5, RPL36AP15,
HSF2BP, ARMC10P1, ANXA3, DUX4L34, DCK, ALOXE3, PALM2AKAP2, SEC14L2, YWHAB, ELK3, XIRP2, PRKCQ, TACSTD2, GSTCD, CGB2, MMP1, ETS1, GJB3, FST, GPR39, DSG2, RBM11, HNRNPA1P33, MDFI, ARL6,
TMA16P1, MCC, MAGEE1, ELOVL4, AC008522.1, PLXNA2, FKBP1A, STK39, ASAP2, RP11-295P22.2, TPT1P6, C1orf74, AC004556.1, SERPINA5, CNTN1, NIPAL1, HSD17B3, UGCG, SRC, IL36G, CDCA4, ZNF658, WNT9A, RP11-665C16.9, NDFIP2

Transcription factor: BNC1 (basonuclin zinc finger protein 1)
